Organism: Homo sapiens
Source: Gene Ontology annotations
Aspect: biological process
Evidence codes: IEA electronic annotation; ISS sequence or structural similarity; TAS traceable author statement

Genes annotated directly (4):
- ANK2 (ankyrin 2): involved in, TAS PMID:19098452
- SLN (sarcolipin): involved in, ISS
- ATP2A2: involved in, TAS PMID:19095005; TAS (occurs in heart) PMID:22679139
- RYR2 (ryanodine receptor 2): involved in, TAS PMID:19095005; IEA

Further genes annotated to more specific terms (9):
ATP2A1 CCL3 CCR5 NOL3 RYR1 RYR3 TMEM38A TMEM38B TRDN

GO term: sarcoplasmic reticulum calcium ion transport
The directed movement of calcium ions (Ca2+) into, out of or within the sarcoplasmic reticulum.
Identifier: GO:0070296
Parent terms: is a calcium ion transport
Child terms with annotated genes: release of sequestered calcium ion into cytosol by sarcoplasmic reticulum (9); calcium ion import into sarcoplasmic reticulum (2)
